regulation of RNA helicase activity
Homo sapiens, Gene Ontology annotations

Any process that modulates the frequency, rate or extent of ATP-dependent RNA helicase activity.

Identifier: GO:1902280
Synonyms: regulation of ATP-dependent RNA helicase activity
Parent terms: is a regulation of ATP-dependent activity; is a regulation of catalytic activity
Aspect: biological process
Evidence codes: IDA direct assay

Genes annotated directly (1):
- CASC3 (CASC3 exon junction complex subunit): involved in, IDA PMID:16170325
